# type II pneumocyte differentiation

Organism: Homo sapiens
Source: miEAA, miRPathDB GO Biological process mature

microRNAs (2):
hsa-miR-203a-3p, hsa-miR-6748-3p
